Organism: Homo sapiens
Source: CellMarker 2.0
Tissue: Peripheral blood
Condition: normal

Marker genes (6):
- CD4 (CD4 molecule): experiment (PMID 28777444)
- IL17RA (interleukin 17 receptor A): experiment (PMID 28777444)
- CCR6 (C-C motif chemokine receptor 6): experiment (PMID 22486269)
- CD3: experiment (PMID 28777444)
- IL17A (interleukin 17A): reported as IL-17; experiment (PMID 20868565)
- MCAM (melanoma cell adhesion molecule): reported as CD146; experiment (PMID 22486269)

Cell type: T helper17 (Th17) cell, Peripheral blood
Cell Ontology: CL:0000899
Papers: Imbalance of Th17 to Th1 cells in Behcet's disease. Clinical and experimental rheumatology 2010 (PMID 20868565) | Coexpression of CCR6 and CD146 (MCAM) is a marker of effector memory T-helper 17 cells. The Journal of dermatology 2012 (PMID 22486269) | Intracellular Cytokine Detection by Flow Cytometry in Surface Marker-Defined Human Peripheral Blood Mononuclear T Cells. Current protocols in toxicology 2017 (PMID 28777444)
